GO term: BH3 domain binding
Species: Gallus gallus
Database: Gene Ontology annotations
Description: Binding to a BH3 protein domain, present in Bcl-2 family members. The BH3 domain is a potent death domain and has an important role in protein-protein interactions and in cell death.
Identifier: GO:0051434
Parent terms: is a BH domain binding; is a death domain binding
Aspect: molecular function
Evidence codes: IEA electronic annotation

Genes annotated directly: enables, IEA (4):
BCL2L1 MCL1 RACK1 BCL2
